Organism: Mus musculus
Source: Enrichr library MGI Mammalian Phenotype 2017
Set type: genes associated with a phenotype

Genes (52):
- Ank1 (ankyrin 1, erythroid)
- Arid4a (AT-rich interaction domain 4A)
- Asxl1 (ASXL transcriptional regulator 1)
- Cbfa2t3 (CBFA2/RUNX1 translocation partner 3)
- Cd34 (CD34 antigen)
- Cdh5 (cadherin 5)
- Cebpa (CCAAT/enhancer binding protein alpha)
- Cebpe (CCAAT/enhancer binding protein epsilon)
- Csf3r (colony stimulating factor 3 receptor)
- Ctsg (cathepsin G)
- Fgf2 (fibroblast growth factor 2)
- Flt3 (FMS-like tyrosine kinase 3)
- Flt3l (FMS-like tyrosine kinase 3 ligand)
- Gata1 (GATA binding protein 1)
- Hmgb3 (high mobility group box 3)
- Hoxa9 (homeobox A9)
- Ikzf1 (IKAROS family zinc finger 1)
- Il2rb (interleukin 2 receptor, beta chain)
- Il3ra (interleukin 3 receptor, alpha chain)
- Il6st (interleukin 6 signal transducer)
- Jak2 (Janus kinase 2)
- Kitl (kit ligand)
- Kmt2a (lysine (K)-specific methyltransferase 2A)
- Kras (Kras proto-oncogene, GTPase)
- Ldha (lactate dehydrogenase A)
- Lmo2 (LIM domain only 2)
- Lrfn2 (leucine rich repeat and fibronectin type III domain containing 2)
- Ly6a (lymphocyte antigen 6 family member A)
- Mecom (MDS1 and EVI1 complex locus)
- Mxd1 (MAX dimerization protein 1)
- Nckap1l (NCK associated protein 1 like)
- Npm1 (nucleophosmin 1)
- Oprm1 (opioid receptor, mu 1)
- Osmr (oncostatin M receptor)
- Pklr (pyruvate kinase liver and red blood cell)
- Plcd1 (phospholipase C, delta 1)
- Ptpn11 (protein tyrosine phosphatase, non-receptor type 11)
- Raf1 (Raf1 proto-oncogene, serine/threonine kinase)
- Rbl1 (RB transcriptional corepressor like 1)
- Rbm15 (RNA binding motif protein 15)
- Runx1 (runt related transcription factor 1)
- Sac3d1 (SAC3 domain containing 1)
- Sos1 (SOS Ras/Rac guanine nucleotide exchange factor 1)
- Spi1 (Spi-1 proto-oncogene)
- Stat1 (signal transducer and activator of transcription 1)
- Tet2 (tet methylcytosine dioxygenase 2)
- Tnfrsf11a (tumor necrosis factor receptor superfamily, member 11a, NFKB activator)
- Tnfrsf9 (tumor necrosis factor receptor superfamily, member 9)
- Trib1 (tribbles pseudokinase 1)
- Trp53 (transformation related protein 53)
- Vhl (von Hippel-Lindau tumor suppressor)
- Zfpm1 (zinc finger protein, multitype 1)

Gene list: MP:0006410 abnormal common myeloid progenitor cell morphology
